KLF15 (KLF transcription factor 15)
Homo sapiens, ChEA3 tissue library, fibroblast

Content: genes co-expressed with the factor in samples of this tissue

Co-expressed genes (300):
RP11-638L3.4, AC092638.2, AICDA, UCN3, ERLIN2, OR7E148P, RP11-329N22.2, GAD2, IFNL3P1, RBBP8P1, KRTAP4-16, CRB1, RP11-350E12.5, GDF7, NTNG2, STAR, RP5-928E24.4, FOXI2, KLRK1, ADAMTS18, GAN, MAFA, TBR1, LMOD2, RP1-296G17.3,
EMCN, RIPPLY3, AFF2, ADPRHL1, PSD4, ANKRD34A, FAM110D, TSPAN32, SLITRK2, ZNF688, AC004019.10, RP5-964H19.2, RPL6P21, OR4K5, DUTP4, AC115115.4, IGKV3OR22-2, AC110754.3, RP11-558F24.2, RP11-51E20.1, CENPUP2, CBX1P5, SLC29A4P1, GOLGA2P6, IRGC,
AKR1C8, CST8, MEP1AP4, PGLYRP2, DMRTB1, RPL23AP22, ARK2C, MIR9-1HG, EPO, KLF8P1, BOD1L2, KYNUP3, SLC25A5P9, ABHD17AP6, SBK3, ADRB1, ICOS, PAX2, FCGR3B, HDC, AF165138.7, PGAM1P11, NOVA1, MPO, ZNF705D,
HS3ST4, RTEL1P1, LMX1A, RP11-959F10.5, RP11-527L4.9, LCE1B, SFTPC, TECTB, AC140725.8, PRR9, MOBP, SPRR2E, VWA5B2, AC006987.6, RPS6P21, RP11-69H7.2, FAM197Y9, SHISA9, ADAM20P1, ADCYAP1R1, ATP8A2, DGAT2, CCDC170, RP1-131F15.2, RASA4B,
RND1, FOXB1, PPIAL4G, GPT, SACK1H, RP11-252A24.2, PROCA1, TRMT9B, RP11-5A19.5, PCBD2, OR8B5P, ASGR1, MAS1, ENTPD8, CTD-2062F14.2, KB-1980E6.2, RPL37AP1, RPL29P2, GFRA3, CSPG5, SLC12A5, TMPRSS11B, POM121L9P, AC004386.4, CD180,
APOA2, CCDC78, AC008686.1, HNF1B, MSX1, CACNG3, LILRA5, NUTM2G, DNAJB5P1, ICA1, IRF4, PPP1R9A, ACTG1P16, ETV3, JAKMIP2, AC013470.8, AFMID, TMEM238, GRIA4, GOLGA8S, DLX3, MTND5P28, SCLY, ERBB4, SHISA6,
IL10RA, PCYT1B, ZNF285, RP11-766F14.2, TMEM41A, RP1, ABC7-42418200C9.1, PAX6, CHRNA4, TCEANC, AGBL2, GSTO2, NDRG2, SPINK13, CICP27, FAM180B, PHACTR3, PROSER3, NPM2, UBE3D, HS3ST3B1, FUT2, RP11-333E13.4, DOK2, PPIE,
TLCD2, ANKRD20A7P, XIRP2, AC074141.3, SKIDA1, AC002429.5, CCL16, SLC16A10, MNX1, KLHDC7B, SSX5, DCAKD, TEDDM1, NOVA2, AP1S3, NPFFR1, CARMIL3, CDHR2, KDM3B, RP11-350G24.2, PAK5, CDK4P1, NRBF2P4, KCNJ16, SYT12,
ALG14, FIS1, DAPK2, BCL10, TEX2, OPRK1, IQCN, PEAK3, FAM181B, SRRM3, RP11-12A20.7, HS3ST2, CLDN3, TTLL9, RBMY2FP, PXYLP1, RP11-628J14.1, AQR, PRR29, AC083899.1, MICA, LRRC63, GABRA3, LDLRAD4, C17orf107,
FAR2P1, CHRD, RAB26, NDE1P2, ONECUT2, SLC5A5, SRARP, CYP3A4, LGI1, TMEM163, CYP4A11, DLG2, MST1L, CCNDBP1, ZSWIM5, OR4G11P, ENPP7, CELF5, CTU1, RP1-142F18.2, RP11-290L1.6, RP5-837O21.2, OR52E3P, LLNLF-136C3.1, PROP1,
ACTR3BP6, GSTA10P, MTND4P20, DUSP8P2, RP11-159K7.1, PLEKHG7, REXO1L8P, CORIN, SLC25A6P1, IL13, AC019178.3, GPR45, GAPDHP52, VN1R87P, RP11-1223D19.5, AC008694.3, RP11-191L9.5, LHFPL3, C6orf132, IPO8P1, THAP12P6, KLK12, R3HDM2P2, SPATA31D1, PPIAP19,
CTC-479C5.12, DUX4L9, SENP2, RS1, FAM135B, TNRC18P3, RFX6, AC060834.2, DSTNP1, PRAMEF33, RPS26P47, TMEM252, POU4F2, FAM174B, USH1C, TGM6, RP11-417L14.1, HMCN2, TRAF6P1, FGFBP2, LCNL1, WSCD2, NLRP4, RIMS3, CCDC179
